Aflatoxin B1exo-8,9-epoxide-GSH
Homo sapiens, Harmonizome dataset HMDB Metabolites of Enzymes

Link: http://www.hmdb.ca/metabolites/HMDB60431
Set type: metabolite
Association: protein-metabolite associations by manual literature curation
Measurement: association by literature curation

Genes (18):
- GSTA1 (glutathione S-transferase alpha 1)
- GSTA2 (glutathione S-transferase alpha 2)
- GSTA3 (glutathione S-transferase alpha 3)
- GSTA4 (glutathione S-transferase alpha 4)
- GSTA5 (glutathione S-transferase alpha 5)
- GSTM1 (glutathione S-transferase mu 1)
- GSTM2 (glutathione S-transferase mu 2)
- GSTM3 (glutathione S-transferase mu 3)
- GSTM4 (glutathione S-transferase mu 4)
- GSTM5 (glutathione S-transferase mu 5)
- GSTO1 (glutathione S-transferase omega 1)
- GSTO2 (glutathione S-transferase omega 2)
- GSTP1 (glutathione S-transferase pi 1)
- GSTT1 (glutathione S-transferase theta 1)
- GSTT2B (glutathione S-transferase theta 2B)
- MGST1 (microsomal glutathione S-transferase 1)
- MGST2 (microsomal glutathione S-transferase 2)
- MGST3 (microsomal glutathione S-transferase 3)
